Neuro-2a_cell
Homo sapiens, Enrichr library Jensen TISSUES

Set type: genes or proteins expressed in a tissue or cell type
Resource: http://tissues.jensenlab.org/

Genes (31):
- GPR171 (G protein-coupled receptor 171)
- CEND1 (cell cycle exit and neuronal differentiation 1)
- PRNP (prion protein (Kanno blood group))
- AKT1 (AKT serine/threonine kinase 1)
- CASP3 (caspase 3)
- PANX1 (pannexin 1)
- SRGAP3 (SLIT-ROBO Rho GTPase activating protein 3)
- IFT57 (intraflagellar transport 57)
- CASKIN2 (CASK interacting protein 2)
- CRELD2 (CRELD disulfide isomerase 2)
- AKAIN1 (A-kinase anchor inhibitor 1)
- GPRIN2 (G protein regulated inducer of neurite outgrowth 2)
- GPRIN1 (G protein regulated inducer of neurite outgrowth 1)
- WDR35 (WD repeat domain 35)
- SLC39A12 (solute carrier family 39 member 12)
- HTT (huntingtin)
- H2BC9 (H2B clustered histone 9)
- PPM1E (protein phosphatase, Mg2+/Mn2+ dependent 1E)
- PPM1F (protein phosphatase, Mg2+/Mn2+ dependent 1F)
- SGSM1 (small G protein signaling modulator 1)
- HYPK (huntingtin interacting protein K)
- CASP12 (caspase 12 (gene/pseudogene))
- FRMD7 (FERM domain containing 7)
- GAS7 (growth arrest specific 7)
- KLHDC10 (kelch domain containing 10)
- NGF (nerve growth factor)
- TARDBP (TAR DNA binding protein)
- SRGAP2 (SLIT-ROBO Rho GTPase activating protein 2)
- DOK6 (docking protein 6)
- TMEM132A (transmembrane protein 132A)
- ALG12 (ALG12 alpha-1,6-mannosyltransferase)
